Organism: Mus musculus
Source: miEAA, miRTarBase mature

microRNAs (1):
- mmu-miR-301b-3p

microRNA set: Cln6
